Organism: Sus scrofa
Source: Gene Ontology annotations
Aspect: biological process
Evidence codes: IEA electronic annotation

Genes annotated directly (1):
- PKD2L1 (polycystin 2 like 1, transient receptor potential cation channel): involved in, IEA

GO term: detection of chemical stimulus involved in sensory perception of sour taste
The series of events required for a sour taste stimulus to be received and converted to a molecular signal.
Identifier: GO:0001581
Synonyms: perception of sour taste, detection of chemical stimulus; perception of sour taste, sensory transduction of chemical stimulus; sensory detection of chemical stimulus during perception of sour taste; sensory detection of sour taste; sensory transduction of chemical stimulus during perception of sour taste; sensory transduction of sour taste
Parent terms: is a detection of chemical stimulus involved in sensory perception of taste; part of sensory perception of sour taste
